Organism: Homo sapiens
Source: miEAA, miRPathDB Reactome mature

microRNAs (62):
hsa-let-7a-5p hsa-let-7b-5p hsa-miR-103a-3p hsa-miR-106a-5p hsa-miR-106b-5p hsa-miR-107 hsa-miR-1286 hsa-miR-130a-3p hsa-miR-130b-3p hsa-miR-148a-3p hsa-miR-148b-3p hsa-miR-152-3p hsa-miR-16-5p hsa-miR-17-5p hsa-miR-182-5p hsa-miR-185-5p hsa-miR-1915-5p hsa-miR-195-5p hsa-miR-19a-3p hsa-miR-19b-3p hsa-miR-20a-5p hsa-miR-20b-5p hsa-miR-212-3p hsa-miR-299-5p hsa-miR-30c-5p
hsa-miR-3121-3p hsa-miR-34a-3p hsa-miR-3619-3p hsa-miR-382-3p hsa-miR-421 hsa-miR-4301 hsa-miR-4312 hsa-miR-4509 hsa-miR-4643 hsa-miR-4659a-3p hsa-miR-4659b-3p hsa-miR-4729 hsa-miR-4744 hsa-miR-4776-5p hsa-miR-4795-3p hsa-miR-484 hsa-miR-5010-3p hsa-miR-505-5p hsa-miR-5094 hsa-miR-519d-3p hsa-miR-5586-5p hsa-miR-5696 hsa-miR-579-3p hsa-miR-582-5p hsa-miR-619-5p
hsa-miR-6506-5p hsa-miR-652-3p hsa-miR-664b-3p hsa-miR-671-5p hsa-miR-6782-3p hsa-miR-6804-5p hsa-miR-6828-3p hsa-miR-6841-3p hsa-miR-6875-3p hsa-miR-892b hsa-miR-92a-3p hsa-miR-99a-5p

microRNA set: Regulation of MECP2 expression and activity
